Organism: Canis lupus familiaris
Source: Gene Ontology annotations
Aspect: biological process
Evidence codes: IEA electronic annotation; ISS sequence or structural similarity

Genes annotated directly (1):
- TBX2 (T-box transcription factor 2): involved in, ISS

Genes annotated directly: involved in, IEA (5):
PLXNA4, EDN1, CHRD, EDNRA, NKX2-6

Further genes annotated to more specific terms (22):
ACVR1, ASB2, CCDC40, CITED2, DNAAF1, DNAAF19, DVL1, DVL2, ENG, FOXH1, GATA4, IHH, LOC609612, MESP1, NOTCH1, NOTCH2, NPHP3, PKD2, SMO, SOX17, TBX20, TGFBR2

GO term: embryonic heart tube development
The process whose specific outcome is the progression of the embryonic heart tube over time, from its formation to the mature structure. The heart tube forms as the heart rudiment from the heart field.
Identifier: GO:0035050
Parent terms: is a tube development; is a epithelium development; part of heart development; part of embryonic organ development
Child terms with annotated genes: embryonic heart tube morphogenesis (22); embryonic heart tube elongation (1); embryonic heart tube left/right pattern formation (1)
